Organism: Mus musculus
Source: miEAA, GO Annotations indirect mature

microRNAs (11):
mmu-miR-1251-5p mmu-miR-24-3p mmu-miR-297a-5p mmu-miR-466f-3p mmu-miR-466i-3p mmu-miR-466q mmu-miR-467f mmu-miR-532-5p mmu-miR-669c-3p mmu-miR-760-5p mmu-miR-879-3p

microRNA set: 3',5'-cyclic-GMP phosphodiesterase activity (GO:0047555)
